# Enuresis nocturna

Organism: Homo sapiens
Source: Human Phenotype Ontology gene annotations

Enuresis occurring during sleeping hours.

Genes with this phenotype in their diseases (11):
- SLC5A2 (solute carrier family 5 member 2): familial renal glucosuria (OMIM:233100, occasional)
- AVPR2 (arginine vasopressin receptor 2): Arginine vasopressin resistance (ORPHA:223, very rare)
- FOXP2 (forkhead box P2): 7q31 microdeletion syndrome (ORPHA:251061, occasional)
- PRKAR1B (protein kinase cAMP-dependent type I regulatory subunit beta): Marbach-Schaaf neurodevelopmental syndrome (OMIM:619680, 1/6)
- RNF168 (ring finger protein 168): RIDDLE syndrome (ORPHA:420741, occasional)
- AQP2 (aquaporin 2): Arginine vasopressin resistance (ORPHA:223, very rare)
- ZMYM3 (zinc finger MYM-type containing 3): intellectual developmental disorder, X-linked 112 (OMIM:301111, 2/3)
- KY (kyphoscoliosis peptidase): myofibrillar myopathy 7 (OMIM:617114, 1/1)
- BMP1 (bone morphogenetic protein 1): osteogenesis imperfecta type 13 (OMIM:614856, 1/2)
- FA2H (fatty acid 2-hydroxylase): Autosomal recessive spastic paraplegia type 35 (ORPHA:171629, occasional)
- ADNP (activity dependent neuroprotector homeobox): ADNP-related multiple congenital anomalies - intellectual disability - autism spectrum disorder (OMIM:615873, 1/10)

Identifier: HP:0010677
Synonyms: Nocturnal enuresis
Parent terms: is a Enuresis
